Organism: Homo sapiens
Source: ChEA3 tissue library, osteoblast
Content: genes co-expressed with the factor in samples of this tissue

Co-expressed genes (300):
ZNF134, SEC24B, MFAP3, SCYL2, ZNF304, YTHDF3, USP38, ZNF45, CALD1, AFF4, FBXW11, EDEM3, AMMECR1L, UBR3, ZNF671, TMEM117, LMBR1, ZNF614, FHIP2A, PRKACB, ZNF155, MTDH, LUZP1, AP1G1, RC3H2,
PARVA, ZNF112, RAB3GAP1, RBAK, FBXO30, RALGAPB, VCL, DHX29, ARMCX5, ATP11B, ANKRD13C, ATAD1, TRAF6, KLHL20, TASOR2, UTP14C, ZFP69B, LRP6, SSH1, OTUD4, SHOC2, SGPL1, ZSCAN32, GNAQ, ROR1,
SLC9A6, MAN1A2, CTTNBP2NL, SLC37A3, ELMO2, ABHD13, ZNF398, EDIL3, ZNF287, RPS6KC1, DDI2, MAP4K5, EOGT, FEM1B, HMG20A, NEMF, BTBD7, SETD2, GSK3B, ZNF582, SMC5, TNFAIP1, RP11-686D22.7, CCDC126, ZNF41,
FARP2, MAML2, PDLIM5, TNKS2, KMT5B, CCDC186, TMEM181, EFR3A, RNF19A, SYNC, EXT1, CTNND1, ZMPSTE24, HIPK1, SCAF11, GPR107, DAAM1, AP4E1, ZNF879, ZNF260, STX6, ZBTB5, ITGAV, IPPK, ZBTB33,
PAFAH1B1, ZNF416, STX12, SLC7A6, DNAJB14, ZHX1, EVI5, ZBTB6, MTM1, FZD6, MTMR9, SEC24D, ZMYND11, AFAP1, PALS1, CCNT2, FKTN, YTHDC2, ZC3H7A, ZNF81, SGMS2, ZNF449, ZNF18, COG5, ABRAXAS2,
MCU, NCKAP1, XXYLT1, KIAA0232, IDE, GNG12, TRAPPC11, CLCC1, ENDOD1, EXD2, ATRN, OXSR1, DICER1, TAX1BP1, PHTF2, WWP1, MMGT1, ZNF275, FYTTD1, C5orf24, LEMD3, CPEB2, CILK1, ZNF615, NUFIP2,
COG3, ZNF12, PGM3, NAP1L3, MIER3, DPY19L3, POLR3B, G3BP2, FSTL1, TMEM168, SDAD1, SGPP1, ZFP37, ZNF329, TRAPPC10, ZNF649, FOXJ2, MBLAC2, PUM1, MSRB3, LPGAT1, MAP2K4, LRP5, KLHL9, FZD7,
PLEKHA8, TOR1B, FAM91A1, KIF1B, ALG6, OCRL, TM9SF3, RAB18, SEPTIN11, CLIC4, ZNF433, NIPBL, GALNT10, ZNF189, IREB2, ZDHHC5, CAMSAP2, RSPRY1, NF1, ATP10D, RNF6, VCPKMT, NCOA7, OSBP, LPP,
PRKAA1, N4BP1, ABHD17B, CAMKMT, WDFY1, MIA3, PARG, SETD7, KCTD20, PHF8, WDR26, LMO7, TRAF5, PDIK1L, GLS, CMTM4, NACC2, ARMCX4, JKAMP, SPTLC1, PPP1R12A, KIF5B, EXOC8, SSR1, BACE1,
TBCEL, VPS26B, OR2C3, AADAT, STK38, KLHL27, PAK2, PPP1R15B, AMMECR1, VCAN, YAP1, TOMM70, ITGA11, AGL, ZNF613, ZNF816, MAPK1, SH3GLB1, MAP3K7, GSPT2, RSF1, ZNF547, ARFIP1, PTP4A1, USP47,
ZNF491, PTGFRN, CCN2, ZNF800, SRPK2, ATP11C, ZBTB11, TANC1, SOS1, ARB2A, SEL1L, LATS1, PAWR, SEC31A, DNM1L, UPRT, TMEM267, CBLL1, CUL5, IGLV5-52, HIVEP1, PAPSS1, RNF11, ZKSCAN8, PDZD8,
SACS, ATP8B1, ZDHHC17, DIPK1A, PHLDB2, ZBTB21, DPP8, PRRG1, PTAR1, PRKAB2, KDM5B, ZNF24, TMEM87A, SS18L1, MAGT1, STK38L, ATP7B, XPR1, SPARC, SMURF1, ZNF146, DESI2, ARID4B, ELMOD2, MAP9

Transcription factor: ZNF597 (zinc finger protein 597)
